Organism: Homo sapiens
Source: miEAA, MNDR precursor

microRNAs (1):
- hsa-mir-499a

microRNA set: Angina pectoris
